mmu-miR-194-5p
Mus musculus, RegNetwork

Targets (419):
Sec11a, Tex12, Slc25a51, Rsf1, Ccr10, Parp6, Lrrc4c, Mindy2, Nbr1, Rap2b, Trim24, Hnf1b, Prmt8, Senp6, Zc3h12d, Fzd6, Sema6d, Gpr101, Ttc7b, 9030619P08Rik, Tent4b, Atf7, Il6, C1qbp, Otud7b,
Mef2c, Fasl, Clasp1, Smarcd2, Atl3, Eif4g2, Ei24, Nr2f2, Dach1, Bckdha, Itga6, Dppa1, BC031353, Fbxw2, Dner, Gabrg2, Septin11, Trps1, Exoc5, Ivns1abp, Lrif1, Lurap1l, Ptprk, Atp5mc1, Tgif1,
Pfn2, Trmt6, 4930519G04Rik, Mgat4a, Sox6, Naa16, Ash2l, Nxph1, Fzd5, Stat1, Arid2, Cask, Nsd1, Atg5, Dbf4, Luc7l, Dnajc27, Rp1l1, Il13, Eya4, Tbc1d30, Cnppd1, Ube2d3, Tnrc6b, Lgi1,
Pafah1b1, Sec31b, Pdzd2, Mecp2, Ralgapb, Pspc1, Rrm2b, Zbtb10, Fkbp3, Casc3, Acbd3, Rbbp6, Ehbp1, Wif1, Gxylt1, Cep170, Wfdc13, Hacd2, Txnrd1, Lrrfip1, Hinfp, Cacna2d1, Ghrh, Scaf8, Dusp9,
Zfp516, Dtna, Trim9, Esyt1, Srgn, Glo1, Cnksr2, Cep350, Osbpl11, Chd8, Zfp503, Zfp532, E130308A19Rik, Ptx3, Rlim, Edn1, 4930503L19Rik, Faxc, Numbl, Lamp2, Cryl1, Fastk, Osbpl8, Sox11, Arhgap21,
Tmem183a, Birc6, Mbnl2, Nfat5, Syvn1, Nmb, Paip2, Sgce, Srsf2, Zfp410, Gtf2h1, Chd9, Id4, Cadm1, Itga9, Nisch, Ints8, Dock7, Myrf, Tmem109, Stx16, Lats1, Tjap1, Rffl, Tmem237,
Pcmt1, Cmtm8, BC029214, Mob3c, Camk2g, Rab5if, Gmfb, Pmepa1, Rbmx2, Cks1brt, Pdhb, Gpc6, Rbbp4, Map2, Hivep2, Kif3a, Zfp474, Gcnt3, Ppwd1, BC030476, Snap91, Gabpb1, Gyg1, Rnf169, Hibadh,
Dyrk1b, Rpp25l, Psen2, Asap1, Rab3b, Sdc4, Fanca, Mid1ip1, Slc12a6, Svbp, Top2a, Grhl2, Sltm, Glcci1, Lingo2, Sall1, Akt2, Tmed10, Myzap, Csnk1d, Ppt2, Mapre1, Tfg, Setd5, Slc25a20,
Tmed9, Prkcb, Actn2, Cdh2, Ergic2, Slc39a11, Xpot, Kdm7a, Tbc1d10b, Tmem161b, Foxa1, Bcl11a, Tmem43, Scg2, Naa50, Atp6v1b2, Hmgb1, Adgrl2, Pkd2, Stat5b, Hbegf, Trp53inp2, Rac1, Bmp1, Ppfibp1,
Jagn1, Limk2, Tspan7, Sox30, Sez6, Chd6, Grhl3, Foxp2, Ythdf1, Zfp366, Scai, Rfx6, Meis2, Nucleolin, Taok1, Set, Lhx6, Tbpl1, Atp6v1h, Rtl3, 4930519F16Rik, Ptpn20, Tsc22d2, Zic3, Ark2n,
Fam135a, Hook3, Sdad1, Rabac1, Fmr1, Greb1l, Fgfr3, Taf4, Zswim3, Prr7, Elac1, Bicd2, Tceal9, Prtg, Schip1, Cript, 2410022M11Rik, Sec13, Bclaf1, Rheb, St18, Fam72a, St3gal4, Clasrp, Cdk19,
Ppa1, Phf21a, Krit1, Msantd3, Pnpla8, Fat1, Plch2, Ubr3, Hnrnpll, Psme3, Bex1, Dcun1d5, Pitpnm2, Trip12, Arhgef40, Vps25, Rev3l, Slk, E2f3, Smurf1, Actb, Cep15, Jam2, Kmt2c, Atp6v0c,
Matr3, Atxn1l, Kcmf1, Sephs1, Cks1b, Tshz3, Ppp2r2c, Dnmt3a, Daam1, Apoa5, Ube2v2, Serpine2, Fhip2a, Zbtb39, Il16, Synj2, Tvp23b, Pip4k2b, Rsbn1, Snx1, Kat6b, Bub1b, Zfp395, Pgm3, Kpnb1,
Gabrb3, Zfhx4, Phf1, Gpm6b, Nrn1, Kmt5a, Cebpe, Fkbp6, Ache, Dgkk, Proser1, Epc2, Cldn12, Rbm39, Il9, Spcs2, Chd4, Hnf4g, Tln2, Got2, Hs3st2, 1700025G04Rik, Igf1r, Foxo1, Ptpn13,
Nrp1, Slc9a6, Sumo2, Onecut2, Dmd, Depdc1b, Slc30a10, Mia2, Snx12, Cd24a, Nr2c2ap, Gbf1, Cbln4, Clec2m, Stx17, Dennd4b, Ntng1, Vapa, Tmed2, Tfrc, Dip2c, Scn1a, Nsmaf, Fam78b, Mex3a,
Rnase4, Rab11fip2, Papola, Pbrm1, Cacnb2, Rab6b, Mpzl3, Nudc, Tceal5, Rell1, Vtcn1, Vwce, Trak2, Gigyf1, Samtor, Slc2a3, Cdh17, Plaur, Itsn1, Vsig4, Phlpp2, Amer1, Tcf7l2, Kdm3a, Dmap1,
AI597468, Pfkfb2, Ptpn12, Lin28b, Pnn, Plch1, Cct6b, Slc10a7, Tardbp, Lnpep, Rsbn1l, Sfrp4, Arid4a, Igsf1, Vcp, Slc40a1, Pdlim3, Rhox2e, Vgll1
